nucleoside metabolic process
Candida albicans SC5314, Gene Ontology annotations

The chemical reactions and pathways involving a nucleoside, a nucleobase linked to either beta-D-ribofuranose (a ribonucleoside) or 2-deoxy-beta-D-ribofuranose, (a deoxyribonucleoside), e.g. adenosine, guanosine, inosine, cytidine, uridine and deoxyadenosine, deoxyguanosine, deoxycytidine and thymidine (= deoxythymidine).

Identifier: GO:0009116
Synonyms: nucleoside metabolism
Parent terms: is a nucleobase-containing small molecule metabolic process; is a carbohydrate derivative metabolic process
Child terms with annotated genes: pyrimidine nucleoside metabolic process (4); ribonucleoside metabolic process (13); 2'-deoxyribonucleoside metabolic process (2); nucleoside biosynthetic process (6); nucleoside catabolic process (5); purine nucleoside metabolic process (11); pyridine nucleoside metabolic process (1)
Aspect: biological process
Evidence codes: IEA electronic annotation

Genes annotated directly: acts upstream of or within, IEA (4):
CAALFM_C701570CA, MEU1, NUP, PNP1

Further genes annotated to more specific terms (15):
ADO1, APA2, CAALFM_C201160WA, CAALFM_C201860CA, CAALFM_C207430CA, CAALFM_C307490WA, CAALFM_C406860CA, CAALFM_C501200WA, CAALFM_C502820CA, FCA1, FHL1, ISN1, SAH1, URA3, URA5
